Organism: Homo sapiens
Source: Orphanet rare diseases and associated genes

Associated genes (1):
- ISG15 (ISG15 ubiquitin like modifier): disease-causing germline mutation(s), PMID:22859821

Disease: Mendelian susceptibility to mycobacterial diseases due to complete ISG15 deficiency
Mendelian susceptibility to mycobacterial diseases (MSMD) due to complete ISG15 deficiency is a genetic variant of MSMD characterized by Bacille Calmette-Guérin (BCG) infections.
Identifier: ORPHA:319563
Parent terms: is a Autosomal recessive mendelian susceptibility to mycobacterial diseases due to a complete deficiency; is a Type 1 interferonopathy; is a Type 1 interferonopathy of childhood
